microRNA set: LETM1
Species: Homo sapiens
Database: miEAA, miRTarBase mature

microRNAs (54):
- hsa-miR-1-3p
- hsa-miR-122-3p
- hsa-miR-1262
- hsa-miR-1272
- hsa-miR-1827
- hsa-miR-193b-3p
- hsa-miR-25-3p
- hsa-miR-26b-5p
- hsa-miR-30c-1-3p
- hsa-miR-30c-2-3p
- hsa-miR-3192-5p
- hsa-miR-32-5p
- hsa-miR-331-3p
- hsa-miR-363-3p
- hsa-miR-3664-5p
- hsa-miR-367-3p
- hsa-miR-3675-3p
- hsa-miR-4293
- hsa-miR-4325
- hsa-miR-4522
- hsa-miR-4524a-3p
- hsa-miR-4701-3p
- hsa-miR-4709-3p
- hsa-miR-4722-5p
- hsa-miR-4742-3p
- hsa-miR-4793-3p
- hsa-miR-484
- hsa-miR-508-5p
- hsa-miR-520f-5p
- hsa-miR-542-3p
- hsa-miR-6512-3p
- hsa-miR-661
- hsa-miR-6720-5p
- hsa-miR-6731-5p
- hsa-miR-6736-5p
- hsa-miR-6742-3p
- hsa-miR-6746-5p
- hsa-miR-6771-3p
- hsa-miR-6771-5p
- hsa-miR-6776-5p
- hsa-miR-6788-5p
- hsa-miR-6808-5p
- hsa-miR-6840-3p
- hsa-miR-6849-3p
- hsa-miR-6878-5p
- hsa-miR-6893-5p
- hsa-miR-766-3p
- hsa-miR-7703
- hsa-miR-7846-3p
- hsa-miR-8085
- hsa-miR-877-3p
- hsa-miR-92a-3p
- hsa-miR-92b-3p
- hsa-miR-940
